Organism: Drosophila melanogaster
Source: Alliance of Genome Resources curated wild-type expression

Genes expressed here (2):
- gcm (glial cells missing): (third instar larval stage, in situ reporter) PMID:16242405; (third instar larval stage, RNA in situ) PMID:16242405; 1 more
- gcm2 (gcm2): (third instar larval stage, RNA in situ) PMID:16242405

Structure: embryonic/larval eye disc marginal glial cell
Glial cell located at the margins of the eye disc, showing an elongated, clapboard-like shape (Silies et al., 2007; Edwards and Meinertzhagen, 2010).
Identifier: FBbt:00100530
Parent terms: is a CNS surface glial cell; is a embryonic/larval lateral glial cell; is a larval surface glial cell; is a glial cell of eye-antennal disc; part of eye disc
